VA10
Caenorhabditis elegans, WormBase anatomy annotations

Ventral cord motor neuron, innervates ventral body muscles

Identifier: WBbt:0004649
Parent terms: is a ventral cord neuron; is a VA neuron

Genes expressed here (20):
- nssp-12 (Neuropeptide-Like Protein): enriched, WBPaper00061651; WBPaper00065841; WBPaper00066550
- del-1 (Amiloride-sensitive sodium channel subunit alpha;Degenerin del-1): WBPaper00051453 | enriched, WBPaper00065841
- lin-41 (Protein lin-41): WBPaper00061922
- dbl-1 (Protein dbl-1): WBPaper00003401 | enriched, WBPaper00065841; WBPaper00066550
- mab-5 (Homeobox protein mab-5): WBPaper00060123; WBPaper00062521 | enriched, WBPaper00065841; WBPaper00066550
- ceh-13 (Homeobox protein ceh-13): WBPaper00060123 | enriched, WBPaper00065841
- cho-1 (High-affinity choline transporter 1): WBPaper00049020 | enriched, WBPaper00061651; WBPaper00065841
- acr-2 (Acetylcholine receptor subunit beta-type acr-2): WBPaper00060815 | enriched, WBPaper00061651; WBPaper00065841; WBPaper00066550
- cfi-1 (AT-rich interactive domain-containing protein cfi-1): WBPaper00051453
- bnc-1 (Basonuclin zinc finger protein homolog): WBPaper00051453 | enriched, WBPaper00061651; WBPaper00065841
- ace-2 (Carboxylic ester hydrolase): WBPaper00049020
- lin-39 (Homeobox protein lin-39): WBPaper00059042 | enriched, WBPaper00065841
- nssp-78 (Accessory protein 7b;Zf-C5HC2 domain-containing protein): enriched, WBPaper00061651; WBPaper00065841; WBPaper00066550
- unc-62 (Homeobox protein unc-62): WBPaper00060123 | enriched, WBPaper00061651; WBPaper00065841
- pag-3 (Zinc finger protein GFI1 homolog pag-3): WBPaper00002800; WBPaper00005229
- exc-7 (RRM domain-containing protein): WBPaper00058767 | enriched, WBPaper00061651
- pqn-52 (DUF1080 domain-containing protein): enriched, WBPaper00061651; WBPaper00065841; WBPaper00066550
- unc-17 (Vesicular acetylcholine transporter unc-17): WBPaper00049020 | enriched, WBPaper00065841
- unc-4 (Homeobox protein unc-4): WBPaper00060123 | enriched, WBPaper00061651; WBPaper00065841; WBPaper00066550
- unc-6 (Netrin unc-6): WBPaper00002378 | enriched, WBPaper00065841

Genes expressed here: WBPaper00060123 (18):
- ceh-100 (Homeobox domain-containing protein)
- ceh-18 (Homeobox protein ceh-18;POU domain protein)
- ceh-20 (Homeobox protein ceh-20)
- ceh-21 (Homeobox protein ceh-21)
- ceh-30 (Homeobox protein ceh-30)
- ceh-38 (Homeobox protein ceh-38;One cut domain family member)
- ceh-39 (Homeobox protein ceh-39)
- ceh-41 (Homeobox domain-containing protein)
- ceh-44 (Homeobox protein cut-like ceh-44)
- ceh-48 (One cut domain family member)
- ceh-58 (Homeobox domain-containing protein)
- ceh-74 (Homeobox domain-containing protein)
- ceh-82 (Homeobox domain-containing protein)
- ceh-88 (Homeobox domain-containing protein)
- ceh-89 (Homeodomain-only protein)
- mec-3 (Mechanosensory protein 3)
- nsy-7 (Transcription factor nsy-7)
- zfh-2 (Zinc Finger and Homeobox;Zinc finger homeobox protein 4;Zinc finger protein)

Genes expressed here: enriched, WBPaper00061651; WBPaper00065841 (45):
- madd-4 (Protein madd-4)
- F22B5.4 (Mitochondrial cytochrome c oxidase subunit VIa)
- lgc-31 (Neur_chan_memb domain-containing protein;Neurotransmitter-gated ion-channel transmembrane domain-containing protein)
- ttr-52 (Transthyretin-like protein 52)
- unc-41 (Putative stoned B-like protein)
- hsp-70 (Heat shock protein 70)
- cle-1 (Collagen alpha-1(XVIII) chain;Endostatin domain-containing protein;Fibronectin type-III domain-containing protein)
- F08G5.3 (BMERB domain-containing protein;Mnd1 domain-containing protein)
- nlp-9 (Neuropeptide-Like Protein)
- zyx-1 (Zyxin)
- nlp-21 (Neuropeptide-Like Protein)
- sfrp-1 (NTR domain-containing protein;Secreted frizzled-related protein 1;Secreted frizzled-related protein 5-like)
- twk-48 (Potassium channel domain-containing protein)
- oig-5 (Ig-like domain-containing protein)
- nlp-58 (Neuropeptide-Like Protein)
- tsp-7 (Tetraspanin)
- Y53F4B.51 (uncharacterized protein)
- gar-2 (G-protein coupled receptors family 1 profile domain-containing protein;Muscarinic acetylcholine receptor gar-2)
- twk-43 (Potassium channel domain-containing protein)
- K07C11.7 (Calcineurin-like phosphoesterase domain-containing protein;UPF0046 protein K07C11.7)
- twk-40 (Potassium channel domain-containing protein)
- T19C3.3 (uncharacterized protein)
- ZC155.2 (Histone H2A/H2B/H3 domain-containing protein)
- C01C4.3 (Protein kinase domain-containing protein;Putative serine/threonine-protein kinase C01C4.3)
- blos-2 (Biogenesis of lysosome-related organelles complex 1 subunit 2)
- lgc-36 (Ligand-Gated ion Channel)
- nlp-15 (Neuropeptide-Like Protein)
- VM106R.1 (BTB domain-containing protein)
- gem-4 (Nicotinic receptor-associated protein 1)
- nlp-13 (Neuropeptide-Like Protein)
- T28D6.5 (CUB domain-containing protein)
- twk-49 (Potassium channel domain-containing protein)
- K09E4.4 (Alpha-N-acetylglucosaminidase)
- nlp-71 (Neuropeptide-Like Protein)
- Y119C1B.3 (Transmembrane protein 26)
- F52A8.3 (uncharacterized protein)
- hex-1 (Beta-hexosaminidase A)
- F47D12.3 (BTB/POZ domain-containing protein)
- glb-22 (GLOBIN domain-containing protein;Globin domain-containing protein)
- twk-30 (Fibronectin type-III domain-containing protein)
- C13A2.12 (Trichohyalin)
- nanp-1 (Phosphoglycolate phosphatase)
- F08D12.12 (RING-type domain-containing protein)
- ZK622.5 (Cadherin domain-containing protein)
- K09F6.10 (DNA-directed DNA polymerase)

Genes expressed here: enriched, WBPaper00061651 (38):
aldo-1 C08G9.1 C30E1.9 cpx-1 eat-6 enol-1 F32B4.5 F38B6.17 F43C9.2 frm-1 ftt-2 gpd-2 gpr-158 his-24 his-72 hsp-16.11 K09F6.13 kin-1 mec-12 mfsd-6 oaz-1 pck-1 rab-3 ric-4 snt-1
soem-1 T10B5.4 tba-2 tent-5 tos-1 unc-115 unc-69 unc-80 vps-25 W05H12.1 xbp-1 Y43F8B.2 Y55B1BR.6

Genes expressed here: enriched, WBPaper00061651; WBPaper00066550 (6):
- lin-15B (Protein lin-15B)
- lin-15A (Protein lin-15A)
- F38B6.2 (uncharacterized protein)
- tpan-1 (Antitoxin)
- unc-54 (Myosin-4)
- W02C12.2 (CX3C2 protein;Proteolipid protein 2)

Genes expressed here: enriched, WBPaper00065841 (183):
acc-4, acly-1, acr-14, acr-19, acr-24, acs-2, acs-20, acs-24, agr-1, arrd-26, arrd-6, asic-1, asp-9, B0563.18, bar-1, C15F1.2, C18B2.2, C24H12.2, C26D10.6, C26G2.2, C44H4.6, C45G9.15, C45G9.8, C47E8.3, C54G7.1,
ccb-2, cdh-1, ceh-12, cest-19, cha-1, ckr-1, ckr-2, col-130, cpd-2, cpg-7, cut-3, cutl-19, cutl-23, dmsr-2, dop-3, dop-5, F02A9.1, F08F3.1, F08G5.19, F10C2.3, F11C1.4, F14B4.1, F16C3.1, F21D12.3, F21D5.9,
F22F1.2, F23C8.13, F29B9.12, F33D11.16, F43G6.4, F46A8.11, F54E4.4, F55C5.6, F59A6.2, F59A7.14, fbxb-67, fbxb-69, flp-16, flp-18, flp-32, frpr-19, frpr-5, gab-1, glb-18, glb-30, glb-7, gnrr-1, gnrr-4, gopc-1, gpdh-1,
gtnt-3, H14E04.2, H43I07.4, hecw-1, hhat-1, hlh-32, hot-2, hot-6, hot-8, hpo-30, iglr-1, jnk-1, K01A11.1, K01A11.8, K03H6.5, K08D9.4, K09F6.15, K09F6.6, K09F6.9, kvs-1, lact-5, lgc-37, lgc-4, lin-2, linc-136,
linc-35, lron-5, M03E7.1, marc-5, mctp-1, mec-1, mec-9, mgl-3, mig-1, mihp-1, mom-5, ncam-1, ndnf-1, nep-21, nlp-14, nlp-59, npr-37, npr-43, npr-5, nssp-11, nssp-20, nssp-21, pkg-2, pry-1, R07D5.2,
R10E11.5, rabr-4, rfl-1, rgs-4, rhgf-1, rrc-1, rsa-2, selt-1.2, smd-1, sod-4, sto-6, syg-2, T05C1.2, T08G5.13, T10C6.16, T10C6.7, T13H5.1, T23G4.2, T25B9.3, tag-180, tag-89, talp-3, tlp-1, tmc-1, trhr-1,
trp-1, twk-13, twk-2, twk-29, twk-39, twk-46, twk-7, ugt-65, unc-3, unc-49, unc-52, unc-75, unc-77, vab-23, vab-7, vnut-1, Y105E8A.1, Y18H1A.18, Y32F6A.4, Y37F4.1, Y46D2A.1, Y46D2A.6, Y53F4B.12, Y72A10A.1, Y73E7A.3,
Y76B12C.9, Y92H12BL.4, zag-1, zig-8, ZK1067.4, ZK54.3, ZK673.11, ztf-26

Genes expressed here: enriched, WBPaper00065841; WBPaper00066550 (8):
acox-1.5, cyts-1, F53F8.6, flp-11, flp-9, lgc-35, lgc-38, twk-35

Genes expressed here: enriched, WBPaper00066550 (28):
- 21ur-11480 (ncRNA)
- bath-15 (BTB and MATH domain-containing protein 15;BTB domain-containing protein)
- C18A11.1 (Activator of Hsp90 ATPase homolog 1-like protein)
- C47E12.12 (uncharacterized protein)
- C50C3.5 (putative calcium-binding protein C50C3.5)
- C50D2.6 (CPG4 domain-containing protein)
- cah-3 (Putative carbonic anhydrase 3)
- cal-2 (EF-hand domain-containing protein)
- cutl-17 (PAN domain protein)
- cwn-1 (Protein Wnt-1)
- cyk-7 (Cytokinesis defective protein 7)
- dmsr-1 (G-protein coupled receptor dmsr-1)
- enu-3.2 (ENhancer of Uncoordination)
- F10E9.12 (DUF7107 domain-containing protein)
- F13E9.11 (uncharacterized protein)
- F26E4.3 (putative peptidase C1-like protein F26E4.3)
- F56H9.2 (30S ribosomal protein S16;Venom peptide)
- fnci-1 (FANCI helical domain-containing protein)
- frpr-2 (G-protein coupled receptors family 1 profile domain-containing protein)
- gbf-1 (Golgi-specific brefeldin A-resistance guanine nucleotide exchange factor 1 homolog)
- insc-1 (Protein inscuteable homologue C-terminal domain-containing protein)
- nlp-11 (Neuropeptide-like peptide 11)
- rig-4 (Protein sidekick homolog)
- srb-17 (Serpentine receptor class beta-17)
- sup-1 (Protein SUP-1)
- trx-4 (Thioredoxin)
- ZK1073.2 (uncharacterized protein)
- ZK380.6 (uncharacterized protein)
